Organism: Mus musculus
Source: Alliance of Genome Resources disease annotations
Evidence codes: IEA electronic annotation

Associated genes (1):
- Klc2 (kinesin light chain 2): implicated via orthology, IEA based on KLC2 (Hsa)

Disease: SPOAN syndrome
A neurodegenerative disease characterized by spastic paraplegia, axonal neuropathy, dysarthria, acoustic startle, and congenital optical atrophy and that has material basis in homozygous mutation in the KLC2 gene on chromosome 11q13.2.
Identifier: DOID:0060491
Synonyms: KLC2-RELATED CONDITION; spastic paraplegia, optic atrophy, and neuropathy; spastic paraplegia, optic atrophy, and neuropathy syndrome; spastic paraplegia, optic atropy, and neuropathy; spastic paraplegia, optic atropy, and neuropathy syndrome
Parent terms: is a autosomal recessive disease; is a syndrome; is a motor peripheral neuropathy; is a optic atrophy; is a paraplegia
